AMPA GLUTAMATE RECEPTOR COMPLEX
Homo sapiens, Enrichr library COMPARTMENTS Curated 2025

Set type: proteins located in a subcellular compartment
Resource: https://compartments.jensenlab.org/Search

Genes (20):
ABHD6 CACNG2 CACNG3 CACNG4 CACNG5 CACNG7 CACNG8 CNIH2 CNIH3 GRIA1 GRIA2 GRIA3 GRIA4 LLGL1 OLFM2 SHISA6 SHISA8 SHISA9 VWC2 VWC2L
